gastrulation with mouth forming second
Danio rerio, Gene Ontology annotations

A gastrulation process in which the initial invagination becomes the anus and the mouth forms second.

Identifier: GO:0001702
Synonyms: deuterostomic gastrulation
Parent terms: is a gastrulation
Child terms with annotated genes: invagination involved in gastrulation with mouth forming second (1); epiboly involved in gastrulation with mouth forming second (32); primitive streak formation (1)
Aspect: biological process
Evidence codes: IEA electronic annotation; IEP expression pattern; IMP mutant phenotype; ISS sequence or structural similarity

Genes annotated directly (8):
- ankrd6b (ankyrin repeat domain 6b): acts upstream of or within, IMP PMID:12183362
- aplnra (apelin receptor a): involved in, ISS; IEA
- aplnrb (apelin receptor b): involved in, IMP PMID:17336905; IEA
- cdh1 (cadherin 1, type 1, E-cadherin (epithelial)): acts upstream of or within, IMP PMID:15162505; IMP PMID:15689372; IMP PMID:15905076
- drl (draculin): acts upstream of or within, IEP PMID:10433904
- fyna (FYN proto-oncogene, Src family tyrosine kinase a): acts upstream of or within, IMP PMID:16112104
- lhx1a (LIM homeobox 1a): involved in, ISS
- wnt11f2 (wnt 11, family member 2): acts upstream of or within, IMP PMID:15928205; IMP PMID:16198297; IMP PMID:9142986

Further genes annotated to more specific terms (31):
- epcam (epithelial cell adhesion molecule)
- cdh13 (cadherin 13, H-cadherin (heart))
- pou5f3 (POU domain, class 5, transcription factor 3)
- cdh26.1 (cadherin 26, tandem duplicate 1)
- cyth1a (cytohesin 1a)
- rnf111 (ring finger protein 111)
- pfn1 (profilin 1)
- diaph2 (diaphanous related formin 2)
- megf8 (multiple EGF-like-domains 8)
- cyth4a (cytohesin 4a)
- si:dkey-30c15.12 (si:dkey-30c15.12)
- sox19b (SRY-box transcription factor 19b)
- eomesa (eomesodermin homolog a)
- map9 (microtubule-associated protein 9)
- slc39a10 (solute carrier family 39 member 10)
- dsc2l (desmocollin 2 like)
- pcdh18a (protocadherin 18a)
- dsg2.2 (desmoglein 2, tandem duplicate 2)
- cdh30 (cadherin 30)
- satb2 (SATB homeobox 2)
- cdh31 (cadherin 31)
- cyth3a (cytohesin 3a)
- sdc4 (syndecan 4)
- dsg2l (desmoglein 2 like)
- arhgef7b (Rho guanine nucleotide exchange factor 7b)
- dsg2.1 (desmoglein 2, tandem duplicate 1)
- sdc3 (syndecan 3)
- chuk (component of inhibitor of nuclear factor kappa B kinase complex)
- cdh28 (cadherin 28)
- cyth1b (cytohesin 1b)
- npc1 (Niemann-Pick disease, type C1)
